Disease: infantile hypertrophic cardiomyopathy
Species: Homo sapiens
Database: Alliance of Genome Resources disease annotations
Description: A hypertrophic cardiomyopathy characterized by isolated hypertrophic cardiomyopathy and congestive heart failure that has material basis in mutation in the overlapping mitochondrial genes MTATP6 and MTATP8.
Identifier: DOID:0111753
Parent terms: is a hypertrophic cardiomyopathy
Evidence codes: IEA electronic annotation

Associated genes (1):
- ELAC2 (elaC ribonuclease Z 2): implicated via orthology, IEA based on TRZ1 (Sce)
